# metanephric mesenchyme morphogenesis

Organism: Sus scrofa
Source: Gene Ontology annotations
Aspect: biological process
Evidence codes: IEA electronic annotation

The process in which the anatomical structures of a metanephric mesenchymal tissue are generated and organized. Metanephric mesenchyme is the tissue made up of loosely connected mesenchymal cells in the metanephros.

Genes annotated directly (3):
- BMP7 (bone morphogenetic protein 7): involved in, IEA
- OSR1 (odd-skipped related transcription factor 1): involved in, IEA
- SMAD4 (SMAD family member 4): involved in, IEA

Identifier: GO:0072133
Parent terms: is a kidney mesenchyme morphogenesis; part of metanephric mesenchyme development
Child terms with annotated genes: metanephric cap morphogenesis (1)
